Corneal dystrophy Fuchs endothelial 1
Homo sapiens, Enrichr library Rare Diseases GeneRIF Gene Lists

Set type: genes associated with a disease
Resource: https://www.ncbi.nlm.nih.gov/gene/about-generif

Genes (21):
ADH1B APEX1 CLU COL8A2 DMPK FAS FASLG IL23R LIG3 LOXHD1 MBNL1 MIR29B1 NFE2L2 PARK7 RAD51 SLC4A11 SNAI1 TCF4 TGFBI VSX1 ZEB1
